lindane
Homo sapiens, DSigDB

Evidence: approved drug, PubChem bioassay activity

Targets (13):
- CHRM1 (cholinergic receptor muscarinic 1)
- CHRM5 (cholinergic receptor muscarinic 5)
- CYP19A1 (cytochrome P450 family 19 subfamily A member 1): Potency 54.4827 uM
- ESR1 (estrogen receptor 1): Potency 0.1949 uM; Potency 3.8571 uM; Potency 7.6411 uM; Potency 9.6885 uM
- GABRA1 (gamma-aminobutyric acid type A receptor subunit alpha1): IC50 0.021 uM; IC50 0.067 uM
- GABRA6 (gamma-aminobutyric acid type A receptor subunit alpha6): IC50 0.0049 uM
- GABRB1 (gamma-aminobutyric acid type A receptor subunit beta1): IC50 0.067 uM
- GABRB3 (gamma-aminobutyric acid type A receptor subunit beta3): IC50 0.0009 uM; IC50 0.0049 uM; IC50 0.021 uM
- GABRG2 (gamma-aminobutyric acid type A receptor subunit gamma2): IC50 0.0049 uM; IC50 0.021 uM; IC50 0.067 uM
- GABRR1 (gamma-aminobutyric acid type A receptor subunit rho1): IC50 0.091 uM
- MRGPRX1 (MAS related GPR family member X1)
- NR1I2 (nuclear receptor subfamily 1 group I member 2): Potency 44.6684 uM
- PPARD (peroxisome proliferator activated receptor delta): Ratio Potency (uM) 52.8725 uM
